Organism: Caenorhabditis elegans
Source: WormEnrichr library GO Cellular Component 2018
Set type: genes annotated to a Gene Ontology cellular component

Genes (15):
- ceh-37 (Homeobox domain-containing protein;Homeobox protein ceh-37)
- cku-70 (Ku domain-containing protein)
- cku-80 (ATP-dependent DNA helicase II subunit 2;Ku C-terminal domain-containing protein;Ku_PK_bind domain-containing protein)
- clk-2 (Telomere length regulation protein clk-2)
- dna-2 (DNA replication ATP-dependent helicase/nuclease DNA2)
- his-24 (Histone 24)
- hmg-5 (HMG box-containing protein 5)
- mre-11 (Double-strand break repair protein mre-11)
- mrt-1 (5' exonuclease Apollo)
- orc-1 (Origin recognition complex subunit 1)
- pot-1 (Protection of telomeres homolog 1)
- pot-2 (Protection of telomeres homolog 2)
- rad-50 (DNA repair protein rad-50;Zinc-hook domain-containing protein)
- rpa-1 (putative replication factor A 73 kDa subunit)
- sir-2.1 (NAD-dependent protein deacetylase sir-2.1)

Gene list: nuclear chromosome, telomeric region (GO:0000784)
